Organism: Xenopus laevis
Source: Gene Ontology annotations
Aspect: biological process
Evidence codes: ISS sequence or structural similarity

Genes annotated directly (1):
- prmt6.S (protein arginine methyltransferase 6 S homeolog): acts upstream of or within, ISS

Further genes annotated to more specific terms (3):
bag6.S, bag6.L, n4bp1.L

GO term: negative regulation of ubiquitin-dependent protein catabolic process
Any process that stops, prevents, or reduces the frequency, rate or extent of ubiquitin-dependent protein catabolic process.
Identifier: GO:2000059
Parent terms: is a negative regulation of protein catabolic process; is a regulation of ubiquitin-dependent protein catabolic process
Regulates: negatively regulates ubiquitin-dependent protein catabolic process
Child terms with annotated genes: negative regulation of proteasomal ubiquitin-dependent protein catabolic process (3)
